Cell type: Natural killer cell, Lymph node, Natural Killer Cell Lymphoma
Species: Homo sapiens
Database: CellMarker 2.0
Cell Ontology: CL:0000623
Papers: Diagnostic cues for natural killer cell lymphoma: primary nodal presentation and the role of in situ hybridisation for Epstein-Barr virus encoded early small RNA in detecting occult bone marrow involvement. Journal of clinical pathology 2005 (PMID 15790718)
Tissue: Lymph node
Condition: Natural Killer Cell Lymphoma

Marker genes (1):
- NCAM1 (neural cell adhesion molecule 1): reported as CD56; experiment (PMID 15790718)
